Phenotype: cell cycle progression in anaphase: premature
Species: Saccharomyces cerevisiae S288C
Database: Saccharomyces Genome Database phenotype annotations
Description: Progression of cells through anaphase during M phase of the mitotic cell cycle.
Child terms with annotated genes: cell cycle progression in anaphase: premature (latrunculin A) (1)

Genes whose perturbation gives this phenotype (3):
- BUB1 (protein kinase BUB1): reduction of function, classical genetics PMID:32328625
- BUB3 (Bub3p): reduction of function, classical genetics PMID:32328625
- SGO1 (Sgo1p): reduction of function, classical genetics PMID:32328625

Further genes annotated to more specific terms (1):
ALK1
